Pathway: flavin biosynthesis
Species: Homo sapiens
Database: HumanCyc, ConsensusPathDB

Genes (2):
- FLAD1 (flavin adenine dinucleotide synthetase 1)
- RFK (riboflavin kinase)
